# regulation of MyD88-independent toll-like receptor signaling pathway

Organism: Homo sapiens
Source: miEAA, miRPathDB GO Biological process mature

microRNAs (2):
- hsa-miR-21-5p
- hsa-miR-146a-5p
